# NONHSAG022083

Organism: Homo sapiens
Source: miEAA, NPInter mature

microRNAs (9):
hsa-miR-215-5p, hsa-miR-491-3p, hsa-miR-127-5p, hsa-miR-4319, hsa-miR-192-3p, hsa-miR-339-5p, hsa-miR-362-5p, hsa-miR-125b-5p, hsa-miR-125a-3p
